Basal cell, Salivary gland
Homo sapiens, CellMarker 2.0

Cell Ontology: CL:0000646
Papers: Changes in the Submandibular Salivary Gland Epithelial Cell Subpopulations During Progression of Sjogren's Syndrome-Like Disease in the NOD/ShiLtJ Mouse Model. Anatomical record (Hoboken, N.J. : 2007) 2015 (PMID 26179322)
Tissue: Salivary gland
Condition: normal

Marker genes (1):
- Cytokeratin 5: experiment (PMID 26179322)
